Organism: Homo sapiens
Source: ChEA3 tissue library, skin
Content: genes co-expressed with the factor in samples of this tissue

Co-expressed genes (299):
MZF1, RP11-299H22.3, PES1P1, MYH13, PCDHA8, NBPF5P, OR10D3, AC073091.2, RP11-601H16.1, NSUN5P1, RP11-467M13.3, MYH4, OR8G2P, SUCLA2P2, PCDHA3, CTD-2269E23.3, SRSF1P1, ALK, RP11-335E8.1, RP11-262H14.5, SYTL5, RP11-42L13.3, GOLGA2P11, OR51I1, OGT,
EIF3FP1, OR8G1, OR51B2, GS1-600G8.4, ATXN3L, CROCCP2, AC000374.1, OR51B3P, DUXAP9, PMPCAP1, RPP40P1, OR52D1, OR51B8P, POLR2J2, OR8D1, WDR27, CCNL2, EYA4, MED15P1, RP11-419C19.1, TPTE, RP11-275A14.1, SLC26A2, WI2-88277B6.1, OR51M1,
AKAP8P1, RP11-697E23.1, PHB2, OR8D2, OR51Q1, RP11-419C19.3, MYH1, RPL32P14, BAGE2, SOX5, RP11-536C10.10, CTD-2134P3.2, OR51B6, COL19A1, POTEG, RP13-492C18.2, RP11-702C7.1, AC104389.31, OR8B8, MED15P7, AC009310.1, OR8G3, ANKRD30A, HERC2P2, OR8B2,
OR8X1P, PHF2P2, OR51I2, CLK3, OR8B4, AACSP1, OR8B10P, GOLGA8A, TMPRSS5, WASH5P, DMRTA1, SLFNL1, NFYAP1, CTD-2269E23.2, GTF2IP13, PCDHA7, SLC35H1, TUBB8P1, TUFMP1, E2F6P3, POTEE, AC136616.1, RP11-848G14.5, FOXR2, OR8B6P,
OR8C1P, CCDC57, POTEI, PCDHA10, NF1P6, SLITRK5, C20orf204, CCDC144NL, SLC16A6P1, OR51J1, RYR2, OR51A10P, SPATA31C2, PCDHA2, SALL4P1, RP13-146A14.1, INTS3, ACP6, GLI4, CEP164, MOCOS, SLC26A1, SLC6A10P, FAM186B, MAN2C1,
DCAF8, OR8A2P, SMG1P5, LA16C-3G11.7, ATP13A1, DNM1, OR6L2P, COL9A3, RP11-381O7.3, SORCS1, SLC5A3, RHPN1, POLM, AL589743.1, SLC25A24P1, RP11-124L9.2, GRAMD4P2, FAM27E3, CENPIP1, ACTBL2, RP11-536C10.26, LENG8, DNHD1, NF1P8, RP11-345K9.3,
PKD1P6, AGMO, FP325317.1, PPFIBP1, RP11-1415C14.3, COA1, STX16, NTN3, SUGP2, OR8B1P, UBR4, SNX18P12, MS4A13, NBPF4, AL356585.1, AL356585.2, GRAMD1B, OR8Q1P, TBX10, PDCD11, UBE2G2, AP000347.2, KCNV2, MELTF, RP11-378I6.2,
RP11-236F9.2, STAG3L5P, SUCLG2P4, PLXNB3, ZBTB40, NUTM2D, NPAS2, MAPK8IP3, CLPSL1, FAR2P4, WASH2P, WDR90, OR51B5, AC087499.5, UHRF2, CH17-38B12.4, ABCC6P1, PCDHA6, TRRAP, PABPC1L, ATAD3B, BRD9, RP11-252A24.2, RP11-378I6.3, RP11-366M4.14,
OR8B9P, RP11-460N11.2, FAR2P1, ITGB3, HEMK1, VENTXP3, TRIM11, RAB26, URB1, RP11-574E24.3, RP11-498E11.2, RAC1P9, MICAL3, AL121578.5, MTAP, EPHA3, OR51K1P, POLR2J3, AC012512.1, USP24P1, SRGAP2, PDPR, PIGG, DGKD, PHACTR2P1,
STAG3L3, BNIP3P4, GAMTP2, FNBP4, CARS2, RP11-1023L17.2, AQP7P1, TXNL1P1, NUTM2A, RP11-454P7.3, AC104057.1, AC002075.3, ZMYND8, STX16-NPEPL1, MORC4, ZNF692, AC104073.1, ZNF324, MAP3K12, BX004987.1, MMP16, NPHP4, OR8G5, MAU2, HSD3BP5,
GRM8, RP11-42L13.2, SMG5, POTEH, BMS1P13, HERC2, H2AP, RP11-667F9.1, PPP1R16A, CSPG4, ASXL1, DYNC2H1, TP53TG5, ARFGAP1, RP11-419L9.1, TAS2R3, GGT7, KLC1, SNX18P3, BMS1P22, RP11-22B23.1, BIRC6, HMGXB3, INTS4P2, RP11-746P2.3,
SNX5, TFAP2B, RP11-497H16.5, AL050303.11, STAG3L2, RP11-598D12.4, NF1P7, CDRT15P5, WWP2, PCDHA9, TRAF1, RP11-167P23.4, RBM15, VN1R53P, WASH3P, RP11-328P23.2, MEOX2, CSPG4P11, TRPM3, ITGA1, ZNF276, DPY19L3, RP11-373A6.1, HOXB6

Transcription factor: ZNF783 (zinc finger protein 783)
